# ZNF431 (zinc finger protein 431)

Organism: Homo sapiens
Source: ChEA3 tissue library, breast
Content: genes co-expressed with the factor in samples of this tissue

Co-expressed genes (300):
KCNB1, GLB1L3, FBXO24, RBM28, NLRP8, LINS1, COX18, NRIP2, PLA2G4E, VWA5B1, MAST3, ERICH6B, RASA4CP, SIRT2, RPL7P41, CLN8, TMCO2, VWCE, RP11-333E13.4, MYT1, COMMD4, KB-1410C5.1, RP11-358N4.6, UMODL1, TBC1D28,
OR7E43P, RP11-313I2.7, OR11H12, HYCC2, OR3A5P, RP11-69I13.1, IL36RN, CTB-23I7.1, RP11-210L7.1, RP11-166J5.1, NOS1AP, CEACAM18, RP11-398A8.1, LL22NC03-30E12.11, RP11-267C16.2, ROBO2P1, XXBAC-BCX105G6.11, LL22NC03-30E12.10, VN2R9P, AC006427.2, FAM170B, PANK2, AC073387.2, GU182353.1, AKAP4,
IGLV3-4, RP11-863N1.4, RRM2P4, OR5BR1P, RP11-49P4.7, PPATP2, OR5AQ1P, CTB-60E11.11, RSPH6A, NUP58P1, RP1-95L4.2, PHB2P1, WT1, RP3-495O10.1, AC007115.3, OPN5, CTSL3P, SS18L2P2, RP11-62L10.1, OR13C1P, RP11-15D14.1, MMD2, RP11-279O22.1, DNM1P38, AC004840.8,
RP11-135M8__A.1, RP11-68L18.2, KBTBD13, RP11-448G4.2, EIF4EBP2P1, RP4-735N21.1, RP11-804M7.1, GRXCR2, RP11-1023L17.2, VN1R33P, RP11-529A4.9, ZNF646P1, MTCO2P25, RP11-371E8.2, RPL18AP2, TMA16P2, C1QTNF4, MRNIP, BMP8A, RP11-317F20.2, SUMO2P4, RP4-738P15.4, CXCL1P1, GS1-115M3.4, CYCSP12,
RP11-63K6.5, HSD3BP3, DET1, KRT18P12, TMEM151A, RP11-454K7.2, HMGB3P17, RETNLB, RP11-529P9.1, OR3A4P, AC006994.3, RBBP4P3, LLNLF-18A12.1, AC093063.2, RP11-63E16.1, RP11-1365D11.1, RP11-305A4.5, RP11-831F12.3, PRR34, DNAH10OS, MTHFD2P3, SLC22A6, RP11-323C15.1, GRIFIN, RP11-759A9.2,
DRAXINP1, RPL17P49, RPL23AP44, RP11-451F20.1, RP11-322L17.1, EIF4EBP2P2, RPL35AP22, OR4Q1P, XXBAC-BPG637J10.3, MTND5P4, RP11-588D3.1, RP11-44K6.5, ATP5MFP3, PPP1R26P2, MOB2, NKX2-1, RP11-294C11.9, RP11-485C11.1, CACNG8, AP000859.4, CRPP1, SPMIP2, ZNF8, B3GAT1, CTD-3020H12.3,
PRAMEF33, SLC2A11, RP11-397J20.1, CBLL2, RP11-14I17.1, CTD-2375G15.1, RP11-359P18.6, UBTFL10, TAS2R63P, RP11-475I24.7, RP11-310K10.1, KRT8P21, RBISP1, RP11-708L7.7, GNRH2, RP1-276J11.2, AC138472.4, FTH1P24, ATE1OSP, RBPJL, NPSR1, RP1-169P22.2, HDAC1P1, ZGRF1, IL38,
PIGCP2, NXNP1, PKD2L1, CCL27, RP11-169K17.2, FNTAP2, RP3-497J21.1, ITFG2, RP11-666A1.4, TAS2R15P, ELF4, RP11-432M8.11, FAM180B, MTND5P7, PRAMEF20, ZNF519P1, OR8F1P, SLC6A6P1, RP11-690C23.4, WBP1LP1, SNRPGP20, RPL5P5, ATP6V0CP2, ZP1, ST13P20,
NDUFB5P1, SLC22A16, RP11-609L3.2, SPATA31D5P, RP11-351E7.2, RP11-432M24.4, SOHLH1, NRG4, KCNK9, FXYD4, OR11J2P, RP11-395E19.4, CYP4F44P, HNRNPA1P18, SLC35F1, CTD-2014B16.1, AKR1C8, HSPD1P8, RP5-1106E3.1, RPL23AP2, RP1-253B10.2, SLC39A12, PRSS48, RP11-151G12.2, LAG3,
CCDC172, WRAP73, ETDB, RP11-366M4.8, LETMD1, IGHVIII-5-2, OR4N3P, OSCP1, RP11-220H4.2, NF1P11, P2RX7, RPSAP68, HMGB1P28, RPSAP39, ZNF859P, OTOP2, CALCP, RP11-63A23.2, KRT73, BMP6P1, BSNDP1, HCG4, RP11-706O15.8, RP11-359P18.7, CT45A2,
TEKTL1, ZSCAN4, RP11-344N17.9, RP11-74K11.1, MTATP6P30, RP11-131M6.1, RP11-778D9.9, ZNF320, HSPD1P1, DNAJC19P4, MTCYBP5, CCDC152, TMIGD3, EDDM3DP, TMEM61, C1orf167, FAM197Y2, BSNDP2, SV2A, RSPH10B2, RP11-1109M24.7, RP11-65B23.5, RP11-2I17.1, CTD-2119L1.1, BNIP3P37,
RP11-403P14.1, OR13C4, SPATA31E1, RP11-448N11.2, MTND2P13, ZNF568, RP11-350E12.4, XXYAC-YM21GA2.1, HTR1DP1, AC010492.5, OR4F7P, OR4H6P, RP11-54J7.2, RP11-496I2.7, KRABD5, OR7E162P, AC008132.14, SLAMF6, PLCXD1, KLC3, RP11-1212A22.7, ST13P19, FAM197Y6, TCEANC, RP11-290I21.2
